microRNA set: GO0005452 inorganic anion exchanger activity
Species: Mus musculus
Database: miEAA, miRWalk GO mature

microRNAs (11):
- mmu-let-7b-5p
- mmu-miR-15a-5p
- mmu-miR-181a-5p
- mmu-miR-190a-5p
- mmu-miR-24-3p
- mmu-miR-26a-5p
- mmu-miR-297a-5p
- mmu-miR-324-3p
- mmu-miR-541-5p
- mmu-miR-758-3p
- mmu-miR-7b-5p
